Transcription factor: ZFP37 (ZFP37 zinc finger protein)
Species: Homo sapiens
Database: ChEA3 tissue library, urinary
Content: genes co-expressed with the factor in samples of this tissue

Co-expressed genes (300):
ZNF555, AK7, WNK3, ZNF879, GPRASP3, LRRC49, ZFP2, DNAJC18, ELP4, TUBD1, RPGRIP1L, CFAP263, BMPR1A, ZNF677, NAALAD2, NKAPD1, VWC2, RFTN2, EXTL2, FSD1L, FAM161A, SLC4A8, CDH7, FAM229B, MISO1,
RIOK2, GS1-466O4.5, VASH2, OR8V1P, GTPBP10, PARP11, ZNF285, RCN2, KLHL7, ZKSCAN5, AC106901.1, EIF4E, GU182351.11, TYRO3, TERF2, ZNF583, NKAP, CNTNAP2, RABEPK, GRIK2, THAP5, ZFP1, IFT56, CEP112, ZNF567,
CH17-223I5.1, ARMC9, GDPD1, OR5D2P, PCYT1B, RAB11AP2, VWA3B, HDIP1, FDXACB1, TMEM266, SPEF2, HCG19P, ME2, NAP1L1, ZNF568, ZNF844, CFAP43, ODAD4, LYRM4, PTPN5, TARS3, OR5G4P, IFT80, DPH5, ELL2P4,
PAK3, SLC4A1AP, ARHGAP28, NEXMIF, RP11-111M22.2, NME6, E2F5, HNRNPA1P40, CTD-3051L14.14, DNAJC24, C12orf43, RP11-358N4.5, CEP41, DDX25, SPMIP5, LGI1, PIGX, CEP126, TEX10, TFDP2, ZNF250, ZNF738, NPHP1, CCDC73, ZNF268,
NECAB1, ATCAY, RP11-382A20.3, DCDC1, PMS1, ZC3H14, LRRC34, IFT81, GOLGA6A, ZKSCAN3, RWDD2A, CBX5, AIMP1, MYOZ3, ZNF396, ZNF540, ATG10, ECD, CALN1, GPALPP1, NSL1, MRPL48, INIP, RP11-339B9.1, ZNF354C,
PRLHR, ACBD7, SCAI, SRL, ARSK, OR4R3P, SCN4A, ZNF660, CTD-2272G21.1, OR4C45, OR4A45P, RASSF9, RBM22P2, OR4C7P, PYGO1, SPC25, GNRHR2, DRAXIN, RPS3AP17, FAM81B, TCF23, FERRY3, SDHAF4, CHST6, TMEM67,
DYNC2LI1, XKR4, SLITRK5, MTND1P31, GLUD1P9, CTDSPL2, TTLL2, ZNF492, ZNF843, ABHD18, RP11-566K19.12, ESCO2, MTF2, LCA5, CCDC163, OR4R1P, COPS7B, ZFP14, SV2C, SPA17, CFAP418, HAUS3, TATDN3, FKBP7, COL28A1,
ZNF665, DHODH, FAM204A, PCDHA9, MAPDA, PHAX, OR4C14P, PRR3, CCNB1IP1, CDO1, CEP43, LRRC57, ZNF461, AGBL2, TMEM170A, UBDP1, KRABD4, RP3-369A17.6, OR10AK1P, SCN3B, ABRAXAS1, PCDH9, OR8H1, RNF130, PCLAF,
RP11-331G2.6, ADCY2, NUBPL, GS1-466O4.3, SRSF12, RP11-31H15.2, ATP1B4, CTD-2355J17.2, ZNF2, CHRNB4, ZNHIT3, CHEK1, SLC25A33, CHM, SPATS2, MGAT4C, RP11-158O16.1, RNF115, ZNF273, E2F6, DNAL1, TPH1, LCTL, ZRANB3, ASMT,
QRSL1, WDR12, METTL2A, CFAP206, TTC5, ORC6, SNIP1, AIRIM, LRRC2, MYEF2, C11orf58, NUCB2, LARP7, IFT74, ING3, GLB1L3, ZNF570, OR5D13, CEACAM22P, OR8K1, COLEC12, LRRC27, SPAG7, RP5-998G20.1, ZNF556,
ZNF143, ZNF157, RAD17, CEP57L1, MATR3, AL354828.1, TLCD5, RP11-266L9.1, OR7E94P, ZNF169, ZNF793, ZNF616, SAG, RP11-209M4.1, FRRS1L, CTB-134H23.3, OR4C11, OR51F3P, CBLN2, SGO2, TSSC2, ADGRL3, CRISPLD1, RP11-331H2.3, TMEM196,
ZNF620, MEIOC, CEP78, IMPACT, LRRD1, SSBP2, FFAR1, KCTD19, MTA3, OR5AL1, SENP7, CIDECP1, SVOP, LZTFL1, MRPS22, IHO1, L2HGDH, SAMD15, RP11-313I2.8, KIN, WDR31, TMEM169, GRID2, CHEK2, ZNF426
